Organism: Mus musculus
Source: Alliance of Genome Resources disease annotations
Evidence codes: IEA electronic annotation

Associated genes (1):
- Scn8a (sodium channel, voltage-gated, type VIII, alpha): implicated via orthology, IEA based on SCN8A (Hsa)

Disease: benign familial infantile seizures 5
A benign familial infantile epilepsy that is characterized by afebrile partial complex or generalized tonic-clonic seizures occurring between 3 and 12 months of age with a good response to medication and no neurologic sequelae and that has material basis in mutation in the SCN8A gene on chromosome 12q13.
Identifier: DOID:0081118
Synonyms: benign familial infantile convulsions 5; BFIC5; BFIS5
Parent terms: is a autosomal dominant disease; is a benign familial infantile epilepsy
